Organism: Bos taurus
Source: Gene Ontology annotations
Aspect: biological process
Evidence codes: IBA biological aspect of ancestor; IEA electronic annotation

Genes annotated directly (1):
- TBC1D8B (TBC1 domain family member 8B): involved in, IBA; IEA

Genes annotated directly: involved in, IEA (6):
CD34, EDN1, EDNRA, KIRREL1, MCAM, SULF2

GO term: glomerular filtration
The process in which plasma is filtered through the glomerular membrane which consists of capillary endothelial cells, the basement membrane, and epithelial cells. The glomerular filtrate is the same as plasma except it has no significant amount of protein.
Identifier: GO:0003094
Parent terms: is a renal filtration
